Organism: Homo sapiens
Source: DisGeNET, all sources
Class: Mental or Behavioral Dysfunction

Score 0.3 or more (4):
MLC1, SLC30A4, CELSR1, GJD2

Score below 0.1, mostly text-mined (4):
- BDNF (brain derived neurotrophic factor)
- CHRNA7 (cholinergic receptor nicotinic alpha 7 subunit)
- DRD4 (dopamine receptor D4)
- IL15RA (interleukin 15 receptor subunit alpha)

Disease: Schizophrenia, Catatonic
UMLS: C0036344
